Organism: Danio rerio
Source: Gene Ontology annotations
Aspect: cellular component
Evidence codes: IBA biological aspect of ancestor

Genes annotated directly (2):
- abhd2b (abhydrolase domain containing 2, acylglycerol lipase b): is active in, IBA
- abhd2a (abhydrolase domain containing 2, acylglycerol lipase a): is active in, IBA

GO term: sperm plasma membrane
A plasma membrane that is part of a sperm cell.
Identifier: GO:0097524
Parent terms: is a plasma membrane
